Disease: myotonic disease
Species: Drosophila melanogaster
Database: Alliance of Genome Resources disease annotations
Description: A muscular dystrophy that is characterized by progressive muscle wasting and weakness.
Identifier: DOID:450
Synonyms: myotonic disorder; myotonic disorders; myotonic myopathies; myotonic myopathy
Parent terms: is a muscular disease; is a muscular dystrophy
Child terms with annotated genes: myotonic dystrophy type 2 (2); paramyotonia congenita of Von Eulenburg (1); myotonic dystrophy type 1 (9); myotonia congenita (4)
Evidence codes: IEA electronic annotation

Associated genes (1):
- mbl (muscleblind): implicated via orthology, IEA based on Mbnl1 (Mmu), mbl-1 (Cel), mbnl1 (Dre), mbnl2 (Dre), mbnl3 (D

Further genes annotated to more specific terms (13):
- Arp53D (Actin-related protein 53D)
- bru1 (bruno 1)
- bru2 (bruno 2)
- bru3 (bruno 3)
- ClC-a (Chloride channel-a)
- CNBP (CCHC-type zinc finger nucleic acid binding protein)
- Mhc (Myosin heavy chain)
- mst (misato)
- para (paralytic)
- Ptx1 (Ptx1)
- Rbfox1 (RNA-binding Fox protein 1)
- Six4 (Six4)
- Zasp52 (Z band alternatively spliced PDZ-motif protein 52)
